# establishment of blood-brain barrier (GO:0060856)

Organism: Homo sapiens
Source: miEAA, GO Annotations indirect mature

microRNAs (48):
hsa-miR-3934-5p hsa-miR-93-5p hsa-miR-508-5p hsa-miR-519d-3p hsa-miR-106a-5p hsa-miR-5589-5p hsa-miR-324-3p hsa-miR-5186 hsa-miR-18a-3p hsa-miR-4793-3p hsa-miR-619-5p hsa-miR-17-5p hsa-miR-520a-3p hsa-miR-302e hsa-miR-7703 hsa-miR-520b-3p hsa-miR-7107-5p hsa-miR-4707-3p hsa-let-7e-5p hsa-miR-4252 hsa-miR-6506-5p hsa-miR-302a-3p hsa-miR-526b-3p hsa-miR-512-3p hsa-miR-4691-3p
hsa-miR-520e-3p hsa-miR-764 hsa-miR-106b-5p hsa-miR-520g-3p hsa-miR-5089-5p hsa-miR-4731-5p hsa-miR-302c-3p hsa-miR-302d-3p hsa-miR-186-3p hsa-miR-1913 hsa-miR-150-5p hsa-miR-520c-3p hsa-miR-6778-3p hsa-miR-520d-3p hsa-miR-125a-3p hsa-miR-372-3p hsa-miR-20a-5p hsa-miR-449b-3p hsa-miR-302b-3p hsa-miR-20b-5p hsa-miR-373-3p hsa-miR-1234-3p hsa-miR-520h
